# Bietti crystalline corneoretinal dystrophy

Organism: Homo sapiens
Source: Enrichr library Rare Diseases AutoRIF ARCHS4 Predictions
Set type: genes associated with a disease
Resource: https://amp.pharm.mssm.edu/geneshot/

Genes (200):
ANGPTL3, PCK1, ABCB4, SLC22A7, DPYS, SLC38A4, MTARC2, MASP2, SERPIND1, SERPINF2, FMO5, GCKR, SLC39A14, SORD, FGL1, RP4-608O15.3, CYP4F12, SERPINA1, MLXIPL, PON1, GJB1, F12, APOC2, NR1H4, VTN,
CYP2A6, C4BPA, AFM, F11, ITIH3, SEPHS2, NR1I2, SEC16B, CYP2E1, CYP8B1, IGFALS, C6, C3P1, ABCC6, HGFAC, UGT1A1, MTND4P20, ADH6, GYS2, ASGR2, GLYAT, SHMT1, TAT, PGLYRP2, CFHR2,
HGD, BHMT2, CYP2C9, F2, SLC28A1, CYP4A22, APOF, SLC27A2, CYP4A11, CES1, INHBC, SLC38A3, AGXT, SAA4, RP11-903H12.5, RBP4, CPB2, GPX3, RNASE4, C4A, PRODH2, HABP2, OTC, PROC, A1CF,
ACOX2, FTCD, APOA5, C8B, TMED5, ENTPD5, BAAT, CYP2D6, CFHR3, ABCG5, SERPINA4, MST1, PCK2, CYP2C18, GLUD1, GATM, HP, NAT2, GLYCTK, HNF4A, POR, AKR1C4, AMBP, ARG1, TSHR,
SLCO1B1, SCP2, PIPOX, MAT1A, UGT2B7, HPD, SERPINA10, MBL2, GLYATL1, RBP5, EPHX1, HPN, HPX, SLC22A1, FGB, PLG, ABCG8, C8A, ALDH4A1, PAH, C2, F7, ORM1, CFHR5, APCS,
SELENOP, HAAO, CFH, GC, FMO3, CPN2, APOH, ADH1B, C4B, GBP7, C9, ACSM2B, KHK, F9, UROC1, IYD, TMT1A, ALB, ITIH4, ORM2, SLC25A47, CFB, PLGLB2, ALDH1L1, UGT1A4,
AADAC, HAO2, RP11-407N17.3, ACOX1, UGT2B4, F13B, APOC3, EHHADH, ADH1A, KNG1, AGXT2, CYP2C8, CYP3A4, UGT1A9, KLKB1, DIO1, ASL, HAO1, SLC2A2, ACSM5, APOC1, SERPINC1, CYP2B6, SLC10A1, TJP2,
ACSM2A, SDS, ITIH1, UGT2B10, HRG, APOC4-APOC2, TMPRSS6, HPR, ACMSD, TSKU, HSD17B6, TDO2, RNF128, SLC22A10, UGT2B15, AOX1, LPA, RDH16, SLC17A4, ACOT12, ADH4, TMEM176A, G6PC1, CERS2, ADIPOR2
